Gene list: Human Inh L1-6 LAMP5 CA1
Species: Homo sapiens
Database: Enrichr library Allen Brain Atlas 10x scRNA 2021
Set type: marker genes of a cell type
Resource: https://portal.brain-map.org/

Up-regulated or higher (40):
ANO1, CA1, CA13, CA8, CD99L2, CEPT1, CHRDL1, CHST9, CNIH3, COL4A1, COL4A2, CYTH1, DENND2B, FGF13, GLT8D2, IL6ST, ITM2C, KCTD6, KIRREL1, LEPROTL1, LOC105374455, LOC105378775, LTBP1, MAP3K1, MRPS6,
NGF, NOS1, PCYT1B, PLEKHO1, POLA1, PTPRB, RAD21, RARS2, RFC1, SEC14L1, SLCO5A1, SOCS5, TMEM164, TSPAN14, TTC27

Down-regulated or lower (38):
- ARHGAP20 (Rho GTPase activating protein 20)
- AGAP1 (ArfGAP with GTPase domain, ankyrin repeat and PH domain 1)
- CHRM3 (cholinergic receptor muscarinic 3)
- CDH10 (cadherin 10)
- SPOCK3 (SPARC (osteonectin), cwcv and kazal like domains proteoglycan 3)
- SLC7A14 (solute carrier family 7 member 14)
- ZNF804A (zinc finger protein 804A)
- TNIK (TRAF2 and NCK interacting kinase)
- BASP1 (brain abundant membrane attached signal protein 1)
- SEZ6L (seizure related 6 homolog like)
- ENTREP2 (endosomal transmembrane epsin interactor 2)
- LRRC4C (leucine rich repeat containing 4C)
- NEK10 (NIMA related kinase 10)
- CDH18 (cadherin 18)
- CPE (carboxypeptidase E)
- DOCK4 (dedicator of cytokinesis 4)
- KHDRBS3 (KH RNA binding domain containing, signal transduction associated 3)
- MIR137HG (MIR137 host gene)
- KCNQ5 (potassium voltage-gated channel subfamily Q member 5)
- RPS6KA3 (ribosomal protein S6 kinase A3)
- EFNA5 (ephrin A5)
- GRM7 (glutamate metabotropic receptor 7)
- RAP1GAP2 (RAP1 GTPase activating protein 2)
- TRIM9 (tripartite motif containing 9)
- CSMD1 (CUB and Sushi multiple domains 1)
- SHTN1 (shootin 1)
- CNKSR2 (connector enhancer of kinase suppressor of Ras 2)
- ASXL3 (ASXL transcriptional regulator 3)
- PARP8 (poly(ADP-ribose) polymerase family member 8)
- GABRA2 (gamma-aminobutyric acid type A receptor subunit alpha2)
- ANO4 (anoctamin 4)
- FHOD3 (formin homology 2 domain containing 3)
- ZFYVE16 (zinc finger FYVE-type containing 16)
- LDLRAD4 (low density lipoprotein receptor class A domain containing 4)
- MAGI3 (membrane associated guanylate kinase, WW and PDZ domain containing 3)
- CLVS1 (clavesin 1)
- CACNB2 (calcium voltage-gated channel auxiliary subunit beta 2)
- RAPGEF5 (Rap guanine nucleotide exchange factor 5)
